Taxus canadensis: curated Gene Ontology annotations
Source: UniProt-GOA
Evidence codes: EXP inferred from experiment; IDA direct assay; ISS sequence or structural similarity; TAS traceable author statement

3'-N-debenzoyl-2'-deoxytaxol N-benzoyltransferase activity (molecular function, GO:0102923)
- TAX10 (3'-N-debenzoyl-2'-deoxytaxol N-benzoyltransferase): enables, IDA PMID:12089320

acyltransferase activity (molecular function, GO:0016746)
- TAX10: enables, IDA PMID:12089320

intramolecular aminotransferase activity (molecular function, GO:0016869)
- pam (Phenylalanine aminomutase (L-beta-phenylalanine forming)): enables, IDA PMID:21361343

oxidoreductase activity, acting on paired donors, with incorporation or reduction of molecular oxygen, reduced flavin or flavoprotein as one donor, and incorporation of one atom of oxygen (molecular function, GO:0016712)
- T2AOH (Taxane 2-alpha-hydroxylase): enables, IDA PMID:15178487

phenylalanine ammonia-lyase activity (molecular function, GO:0045548)
- pam: enables, EXP PMID:21361343

taxoid 2alpha-hydroxylase activity (molecular function, GO:0102365)
- T2AOH: enables, IDA PMID:15178487

endoplasmic reticulum (cellular component, GO:0005783)
- T2AOH: located in, ISS

alkaloid biosynthetic process (biological process, GO:0009821)
- pam: involved in, TAS PMID:21361343

paclitaxel biosynthetic process (biological process, GO:0042617)
- pam: involved in, TAS PMID:21361343
- TAX10: involved in, IDA PMID:12089320
- T2AOH: involved in, IDA PMID:15178487

protein homotetramerization (biological process, GO:0051289)
- pam: involved in, IDA PMID:21361343
